Organism: Mus musculus
Source: SMPDB, Enrichment Map gene sets
Note: members projected from human orthologs

Genes (36):
Rpl37, Rps4x, Rpl26, Rpl18a, Rps7, Rps21, Rpsa, Rpl22, Rps3, Rps19, Rps25, Rpl11, Rpl13a, Rpl23, Rps10, Rpl19, Rps9, Rpl39, Rpl4, Rpl17, Rplp1, Kars1, Rps26, Rps11, Rpl18,
Rps5, Rack1, Rplp2, Rps15a, Rpl32, Rps18, Rpl7, Rps16, Rps14, Rpl24, Rps27

Pathway: Protein Synthesis: Lysine
Identifier: SMP0111874
